# mitotic DNA replication lagging strand elongation

Organism: Candida parapsilosis CDC317
Source: Gene Ontology annotations
Aspect: biological process
Evidence codes: IEA electronic annotation

Any lagging strand elongation that is involved in mitotic cell cycle DNA replication.

Genes annotated directly (2):
- POL3 (DNA-directed DNA polymerase delta): acts upstream of or within, IEA
- POL30 (proliferating cell nuclear antigen): acts upstream of or within, IEA

Identifier: GO:1903459
Synonyms: lagging strand elongation involved in DNA replication involved in S phase involved in mitotic cell cycle; lagging strand elongation involved in DNA replication involved in S-phase involved in mitotic cell cycle; lagging strand elongation involved in mitotic DNA replication; lagging strand elongation involved in mitotic nuclear cell cycle DNA replication
Parent terms: is a lagging strand elongation; is a DNA strand elongation involved in mitotic DNA replication
